Curated Gene Ontology annotations of one organism
Evidence codes: ISS sequence or structural similarity

host cell endoplasmic reticulum (cellular component, GO:0044165)
- P35930 (RNA1 polyprotein): located in, ISS

host cell membrane (cellular component, GO:0033644)
- P35930: located in, ISS

Organism: Red clover mottle virus
